phosphatidylserine binding (GO:0001786)
Rattus norvegicus, miEAA, GO Annotations indirect mature

microRNAs (12):
- rno-miR-1-3p
- rno-miR-125a-3p
- rno-miR-125a-5p
- rno-miR-135b-5p
- rno-miR-141-3p
- rno-miR-17-5p
- rno-miR-24-3p
- rno-miR-292-5p
- rno-miR-30a-5p
- rno-miR-30e-5p
- rno-miR-455-5p
- rno-miR-9a-5p
